Organism: Homo sapiens
Source: Harmonizome dataset GO Molecular Function Annotations
Set type: molecular function
Association: gene-molecular function associations from curated gene annotations
Measurement: association by literature curation

Genes (247):
CREB3L2, MEIS1, MEF2A, TFAP2B, PLSCR1, BCL11B, PITX2, HOXA7, TBX5, RAX, CEBPA, RXRB, LMO2, MEIS3, ATF4, GABPA, PPARA, PPARG, IRF4, ETV5, ONECUT2, CTCFL, PBX1, MYOCD, ESRRG,
ZNF292, ATF1, NEUROD2, CEBPG, NR1I3, AR, ELF1, KLF4, ZNF639, MEOX2, TP63, SIX1, ELF5, DLX5, NFATC3, TP73, SOX11, FUBP3, RBPJ, MIXL1, PLAGL2, YBX1, TFAP2C, NFE2L1, NRL,
HOXC13, GATA2, GRHL1, KLF5, PLAG1, RFX6, NFIB, FUBP1, FOXC2, ATF2, ESRRA, EHF, MEIS2, FOXF1, ELK1, MEF2C, MYF6, CEBPE, FOXA2, PAX6, HAND2, CDX1, MYB, AIRE, CREB3L1,
BACH1, TFAP2A, PAX9, NOBOX, LEF1, ETV4, SOX18, MYOG, CRX, PITX3, NEUROD1, IRF1, NFKB2, ARID3A, GLIS1, SIX6, GSX1, HOXA10, AKNA, NFAT5, SOX4, RELA, ONECUT1, SUB1, SOX12,
ETV1, TCF21, POU1F1, TFAP4, SIX3, HSF2, BARHL2, FOXF2, TP53, MTF1, NKX2-8, NFIA, GLIS3, MITF, ETV2, HMGA2, SP1, TCF4, ALX1, NR2E1, JUN, NR1H2, HIF1A, ESR1, MYOD1,
ZFAT, SMAD4, MAF, HOXC11, NEUROG3, DBP, CDX4, FOXC1, BTG2, CEBPZ, NKX2-5, CEBPB, CEBPD, HNF4A, CREB5, SPI1, NR1H4, ELF4, KLF15, FOXD1, SMAD2, MKX, MYBL1, MYF5, TXK,
ZSCAN21, GCM1, CSRNP2, PITX1, NR4A2, NFIC, E2F4, SMAD1, PGR, BHLHA15, HOXA5, EPAS1, MESP1, MEOX1, STK16, TFAM, FOXA1, FLI1, NEUROD6, CARF, PTF1A, MYC, NR6A1, EGR2, NFATC1,
NFATC2, POU4F3, HNF1A, RUNX1, FOXI1, FOXK2, GATA3, ZIC3, ATOH1, NR3C1, GATA1, NRF1, POU4F1, RFX4, CREB3L3, BARX2, ZNF750, CSRNP1, HOXB5, NFKB1, SOX2, TCF12, NR5A2, CREB1, MZF1,
PLAGL1, PHOX2B, ATF3, OTX2, NR1I2, CREB3L4, HEYL, GLIS2, POU4F2, ARID3B, HCFC1, POU2F1, OTX1, CSRNP3, NR4A3, EGR1, MSGN1, MYBL2, HOXD8, BARHL1, NPAS4, NFE2L2, REL, EAF2, RUNX2,
POU2F3, CREB3, ONECUT3, DLX3, ELF3, GLI3, HNRNPK, SRF, DDIT3, CUX1, WT1, PAX5, FOXJ2, TARDBP, FOXH1, IRF2, ATF5, SOX9, ELK3, NHLH1, ETV6, MSX1

Set: rna polymerase ii transcription regulatory region sequence-specific dna binding transcription factor activity involved in positive regulation of transcription
Interacting selectively and non-covalently with a sequence of DNA that is in the transcription regulatory region for RNA polymerase II (RNAP II) in order to activate or increase the frequency, rate or extent of transcription from the RNAP II promoter. (Gene Ontology, GO_0001228)
Link: http://amigo.geneontology.org/amigo/term/GO:0001228
